Organism: Mus musculus
Source: MSigDB 2026.2.Mm, Mammalian Phenotype Ontology

Members (34):
- Aldh1b1 (aldehyde dehydrogenase 1 family, member B1)
- Aqp7 (aquaporin 7)
- Arx (aristaless related homeobox)
- Cacna1d (calcium channel, voltage-dependent, L type, alpha 1D subunit)
- Cacna1e (calcium channel, voltage-dependent, R type, alpha 1E subunit)
- Dach1 (dachshund family transcription factor 1)
- Dnajb9 (DnaJ heat shock protein family (Hsp40) member B9)
- Eif2ak3 (eukaryotic translation initiation factor 2 alpha kinase 3)
- Fah (fumarylacetoacetate hydrolase)
- G6pc3 (glucose 6 phosphatase, catalytic, 3)
- Gcgr (glucagon receptor)
- Glis3 (GLIS family zinc finger 3)
- Gls2 (glutaminase 2 (liver, mitochondrial))
- Ins2 (insulin II)
- Insm1 (insulinoma-associated 1)
- Isl1 (ISL1 transcription factor, LIM/homeodomain)
- Kcnh6 (potassium voltage-gated channel, subfamily H (eag-related), member 6)
- Lepr (leptin receptor)
- Mir375 (microRNA 375)
- Neurod1 (neurogenic differentiation 1)
- Neurog3 (neurogenin 3)
- Nkx2-2 (NK2 homeobox 2)
- Onecut1 (one cut domain, family member 1)
- Paupar (Pax6 upstream antisense RNA)
- Pax6 (paired box 6)
- Pcsk2 (proprotein convertase subtilisin/kexin type 2)
- Pdx1 (pancreatic and duodenal homeobox 1)
- Ptf1a (pancreas specific transcription factor, 1a)
- Rapgef3 (Rap guanine nucleotide exchange factor (GEF) 3)
- Rims2 (regulating synaptic membrane exocytosis 2)
- Sec23b (SEC23 homolog B, COPII coat complex component)
- Sec61a1 (SEC61 translocon subunit alpha 1)
- Tsc22d3 (TSC22 domain family, member 3)
- Zfp800 (zinc finger protein 800)

Set: MP_ABNORMAL_PANCREATIC_ALPHA_CELL_NUMBER
anomaly in the number of the cells of the pancreas that secrete glucagon
Exact source: MP:0020577
